error-free translesion synthesis
Homo sapiens, Gene Ontology annotations

The conversion of DNA-damage induced single-stranded gaps into large molecular weight DNA after replication by using a specialized DNA polymerase or replication complex to insert a defined nucleotide across the lesion. This process does not remove the replication-blocking lesions but does not causes an increase in the endogenous mutation level. For S. cerevisiae, RAD30 encodes DNA polymerase eta, which incorporates two adenines. When incorporated across a thymine-thymine dimer, it does not increase the endogenous mutation level.

Identifier: GO:0070987
Parent terms: is a translesion synthesis
Aspect: biological process
Evidence codes: IBA biological aspect of ancestor; IDA direct assay; TAS traceable author statement

Genes annotated directly (5):
- POLDIP2 (DNA polymerase delta interacting protein 2): involved in, IDA PMID:24191025; IBA
- POLH (DNA polymerase eta): involved in, TAS
- RCHY1 (ring finger and CHY zinc finger domain containing 1): involved in, TAS
- REV1 (REV1 DNA directed polymerase): involved in, IBA
- POLD1 (DNA polymerase delta 1, catalytic subunit): involved in, IDA PMID:24191025
